# NDUFA2

Organism: Homo sapiens
Source: miEAA, NPInter precursor

microRNAs (2):
hsa-mir-320a, hsa-mir-99a
